Kinase: PLK2 (polo like kinase 2)
Species: Homo sapiens
Database: KEA3, NetworKIN library
Content: substrates predicted by NetworKIN

Predicted substrates (27):
MRTFA, PBX3, SNX1, PRKDC, CENPU, MAD1L1, FBXO5, FEZ1, CCNB1, SRF, SYNGAP1, VLDLR, RAPGEF2, CDCA8, ESRRG, PITPNM2, LRP2, TUBB4B, NBR1, RAB38, SNCA, NET1, TSC1, TP53, PLK1,
NPM1, CENPE
